Phenotype: Abnormal peripheral nervous system morphology
Species: Homo sapiens
Database: Human Phenotype Ontology gene annotations
Description: A structural abnormality of the peripheral nervous system, which is composed of the nerves that lead to or branch off from the central nervous system. This includes the cranial nerves (olfactory and optic nerves are technically part of the central nervous system).
Identifier: HP:0000759
Synonyms: Abnormal peripheral nervous system structure
Parent terms: is a Abnormal nervous system morphology
Child terms with annotated genes: Peripheral axonal degeneration (230); Abnormal cranial nerve morphology (78); Abnormal lower motor neuron morphology (26); Abnormal peripheral myelination (114); Hypertrophic nerve changes (6); Diffuse axonal swelling (3); Peripheral nerve compression (2); Decreased size of nerve terminals (7); Abnormal anterior horn cell morphology (23); Enlarged peripheral nerve (1); Abnormal peripheral nerve morphology by anatomical site (4); Neoplasm of the peripheral nervous system (69); Amyloidosis of peripheral nerves (2)
Further genes annotated only to more specific terms: 416

Genes with this phenotype in their diseases (4):
- ALG12 (ALG12 alpha-1,6-mannosyltransferase): ALG12-CDG (ORPHA:79324, frequent)
- ATP7A (ATPase copper transporting alpha): X-linked distal spinal muscular atrophy type 3 (OMIM:300489)
- FLNC (filamin C): myofibrillar myopathy 5 (OMIM:609524)
- TBL1XR1 (TBL1X/Y related 1): Pierpont syndrome (OMIM:602342)
